Organism: Homo sapiens
Source: miEAA, GO Annotations indirect mature

microRNAs (27):
- hsa-miR-1-3p
- hsa-miR-1199-5p
- hsa-miR-124-3p
- hsa-miR-1270
- hsa-miR-132-3p
- hsa-miR-143-3p
- hsa-miR-146a-5p
- hsa-miR-148a-5p
- hsa-miR-185-5p
- hsa-miR-2114-3p
- hsa-miR-335-5p
- hsa-miR-3616-5p
- hsa-miR-4306
- hsa-miR-4531
- hsa-miR-4635
- hsa-miR-4644
- hsa-miR-4670-3p
- hsa-miR-4708-5p
- hsa-miR-4770
- hsa-miR-502-5p
- hsa-miR-5192
- hsa-miR-573
- hsa-miR-6088
- hsa-miR-620
- hsa-miR-6751-3p
- hsa-miR-6823-3p
- hsa-miR-7-5p

microRNA set: 2'-5'-oligoadenylate synthetase activity (GO:0001730)
